# ribosomal large subunit biogenesis

Organism: Xenopus tropicalis
Source: Gene Ontology annotations
Aspect: biological process
Evidence codes: IBA biological aspect of ancestor; IEA electronic annotation; ISS sequence or structural similarity

A cellular process that results in the biosynthesis of constituent macromolecules, assembly, and arrangement of constituent parts of a large ribosomal subunit; includes transport to the sites of protein synthesis.

Genes annotated directly (5):
- znf622 (zinc finger protein 622): acts upstream of or within, IEA | involved in, IBA
- airim (AFG2 interacting ribosome maturation factor): acts upstream of or within, ISS
- wdr74 (WD repeat domain 74): acts upstream of or within, IEA | involved in, IBA
- tma16 (translation machinery associated 16 homolog): acts upstream of or within, ISS
- afg2b (AFG2 AAA ATPase homolog B): acts upstream of or within, ISS

Genes annotated directly: acts upstream of or within, IEA (5):
- nsa2 (NSA2, ribosome biogenesis homolog)
- eif6 (eukaryotic translation initiation factor 6)
- bop1 (BOP1 ribosomal biogenesis factor)
- pes1 (pescadillo ribosomal biogenesis factor 1)
- wdr12 (WD repeat domain 12)

Genes annotated directly: involved in, IBA (14):
afg2a, ebna1bp2, gtpbp4, heatr3, mrto4, nip7, noc2l, nop16, npm1, rpl14, rpl35a, rsl24d1, sdad1, surf6

Further genes annotated to more specific terms (27):
brix1, ddx18, ddx28, ftsj3, gtpbp10, las1l, mak16, mdn1, mrm2, mtg1, nol9, nop2, nop53, pak1ip1, ppan, rbm34, rpf1, rpf2, rpl35, rpl37, rpl7, rpl7a, rpl7l1, rrp15, trmt112,
urb1, znhit6

Identifier: GO:0042273
Synonyms: ribosomal large subunit biogenesis and assembly
Parent terms: is a ribonucleoprotein complex biogenesis; part of ribosome biogenesis
Child terms with annotated genes: ribosomal large subunit assembly (10); maturation of LSU-rRNA (25)
